# basement membrane organization

Organism: Homo sapiens
Source: Gene Ontology annotations
Aspect: biological process
Evidence codes: IBA biological aspect of ancestor; IEA electronic annotation; IGI genetic interaction; IMP mutant phenotype; ISS sequence or structural similarity; TAS traceable author statement

A process that is carried out at the cellular level which results in the assembly, arrangement of constituent parts, or disassembly of the basement membrane.

Genes annotated directly (11):
- HMCN1 (hemicentin 1): involved in, ISS; IEA
- CLASP1 (cytoplasmic linker associated protein 1): involved in, IGI with PHLDB2, PHLDB1 PMID:23940118; IMP PMID:23940118; IEA
- PXDN (peroxidasin): involved in, ISS; IEA
- PHLDB1 (pleckstrin homology like domain family B member 1): involved in, IGI with CLASP1, PHLDB2 PMID:23940118; IGI with PHLDB2 PMID:23940118; IMP PMID:23940118; IBA
- NID1 (nidogen 1): involved in, TAS (occurs in muscle tissue; occurs in nervous system; occurs in skin of body; occurs in lung) PMID:22952693; IEA
- PHLDB2 (pleckstrin homology like domain family B member 2): involved in, IGI with CLASP1, PHLDB1 PMID:23940118; IGI with PHLDB1 PMID:23940118; IMP PMID:23940118; IBA
- FLRT2 (fibronectin leucine rich transmembrane protein 2): involved in, ISS; IEA
- NID2 (nidogen 2): involved in, TAS (occurs in skin of body; occurs in lung; occurs in muscle tissue; occurs in nervous system) PMID:22952693; IEA
- CLASP2 (cytoplasmic linker associated protein 2): involved in, IMP PMID:23940118; IEA
- COL4A1 (collagen type IV alpha 1 chain): involved in, IMP (occurs in nephron tubule) PMID:18160688; IMP (occurs in skin of body) PMID:19949034; IMP (occurs in capillary) PMID:23065703
- DAG1 (dystroglycan 1): involved in, IMP PMID:23940118

Genes annotated directly: involved in, IEA (4):
COL3A1, FERMT1, ITGB1, PRICKLE1

Further genes annotated to more specific terms (7):
- HPN (hepsin)
- CMA1 (chymase 1)
- NTN4 (netrin 4)
- COL8A1 (collagen type VIII alpha 1 chain)
- RAMP2 (receptor activity modifying protein 2)
- COL8A2 (collagen type VIII alpha 2 chain)
- CTSS (cathepsin S)

Identifier: GO:0071711
Synonyms: basement membrane organisation
Parent terms: is a extracellular matrix organization
Child terms with annotated genes: basement membrane disassembly (3); basement membrane assembly (5)
